detection of calcium ion
Arabidopsis thaliana, Gene Ontology annotations

The series of events in which a calcium ion stimulus is received by a cell and converted into a molecular signal.

Identifier: GO:0005513
Synonyms: Ca2+ ion detection; calcium ion detection; calcium ion sensing; detection of Ca2+ ion
Parent terms: is a detection of chemical stimulus; is a response to calcium ion
Aspect: biological process
Evidence codes: IBA biological aspect of ancestor; IMP mutant phenotype; ISS sequence or structural similarity

Genes annotated directly (7):
- CAM1 (calmodulin 1): acts upstream of or within, ISS PMID:2302732
- CAM7 (calmodulin 7): acts upstream of or within, ISS PMID:11855649
- CAM8 (calmodulin 8): acts upstream of or within, ISS PMID:11855649
- CAM9 (calmodulin 9): acts upstream of or within, ISS PMID:11855649
- CBL3 (calcineurin B-like 3): acts upstream of or within, ISS PMID:10200328 | involved in, IBA
- CBL7 (calcineurin B-like protein 7): acts upstream of or within, ISS PMID:11230129 | involved in, IBA
- SOS3 (Calcium-binding EF-hand family protein): acts upstream of or within, IMP PMID:9405721 | involved in, IBA

Genes annotated directly: involved in, IBA (7):
- CBL8 (calcineurin B-like protein 8)
- CBL9 (calcineurin B-like protein 9)
- CBL6 (calcineurin B-like protein 6)
- CBL5 (calcineurin B-like protein 5)
- CBL2 (calcineurin B-like protein 2)
- CBL1 (calcineurin B-like protein 1)
- CBL10 (calcineurin B-like protein 10)
